biotin metabolic process
Mus musculus, Gene Ontology annotations

The chemical reactions and pathways involving biotin, cis-tetrahydro-2-oxothieno(3,4-d)imidazoline-4-valeric acid; the (+) enantiomer is very widely distributed in cells and serves as a carrier in a number of enzymatic beta-carboxylation reactions.

Identifier: GO:0006768
Synonyms: biotin metabolism; vitamin B7 metabolic process; vitamin B7 metabolism; vitamin H metabolic process; vitamin H metabolism
Parent terms: is a sulfur compound metabolic process; is a monocarboxylic acid metabolic process
Aspect: biological process
Evidence codes: IBA biological aspect of ancestor; IEA electronic annotation; IMP mutant phenotype; ISO sequence orthology

Genes annotated directly (4):
- Btd (biotinidase): acts upstream of or within, IMP PMID:21051254 | involved in, IMP PMID:24075304; IBA
- Hlcs (holocarboxylase synthetase (biotin- [propriony-Coenzyme A-carboxylase (ATP-hydrolysing)] ligase)): involved in, IMP PMID:35385533; IEA
- Pdzd11 (PDZ domain containing 11): involved in, ISO PMID:21183659
- Slc5a6 (solute carrier family 5 (sodium-dependent vitamin transporter), member 6): involved in, IMP PMID:23104561
